GO term: potassium ion transport
Species: Pseudomonas aeruginosa PAO1
Database: Gene Ontology annotations
Description: The directed movement of potassium ions (K+) into, out of or within a cell, or between cells, by means of some agent such as a transporter or pore.
Identifier: GO:0006813
Synonyms: cellular potassium ion transport
Parent terms: is a metal ion transport
Child terms with annotated genes: potassium ion transmembrane transport (14)
Aspect: biological process
Evidence codes: IBA biological aspect of ancestor; IEA electronic annotation

Genes annotated directly (1):
- kefB (glutathione-regulated potassium-efflux system protein KefB): involved in, IEA; IBA

Genes annotated directly: involved in, IEA (10):
- PA3839 (sodium:sulfate symporter)
- trkA (potassium transporter inner membrane associated protein)
- kdpB (potassium-transporting ATPase subunit B)
- kup (potassium transport system protein kup)
- kdpC (potassium-transporting ATPase subunit C)
- kdpA (potassium-transporting ATPase subunit A)
- PA3739 (sodium/hydrogen antiporter)
- PA1496 (potassium channel)
- PA5518 (potassium efflux transporter)
- PA5021 (sodium/hydrogen antiporter)

Further genes annotated to more specific terms (5):
kdpF nhaP PA2135 PA3660 trkH
